Organism: Homo sapiens
Source: Harmonizome dataset Sanger Dependency Map Cancer Cell Line Proteomics
Set type: cell line
Association: gene-cell line associations by differential expression of genes across cell lines
Measurement: protein expression by mass spectrometry

Higher abundance (98):
- PDIA2 (protein disulfide isomerase family A member 2)
- CCDC71 (coiled-coil domain containing 71)
- SRM (spermidine synthase)
- UAP1 (UDP-N-acetylglucosamine pyrophosphorylase 1)
- PDIA4 (protein disulfide isomerase family A member 4)
- VTN (vitronectin)
- NCLN (nicalin)
- MCM10 (minichromosome maintenance 10 replication initiation factor)
- SRP68 (signal recognition particle 68)
- MYDGF (myeloid derived growth factor)
- ACTG1P22 (actin gamma 1 pseudogene 22)
- ARFGAP3 (ARF GTPase activating protein 3)
- PTK2B (protein tyrosine kinase 2 beta)
- SUB1 (SUB1 regulator of transcription)
- EPB41L3 (erythrocyte membrane protein band 4.1 like 3)
- UFM1 (ubiquitin fold modifier 1)
- ATP6V1F (ATPase H+ transporting V1 subunit F)
- ERAP1 (endoplasmic reticulum aminopeptidase 1)
- MANF (mesencephalic astrocyte derived neurotrophic factor)
- TXNDC5 (thioredoxin domain containing 5)
- MGAT1 (alpha-1,3-mannosyl-glycoprotein 2-beta-N-acetylglucosaminyltransferase)
- F5 (coagulation factor V)
- BUD13 (BUD13 spliceosome associated protein)
- DNAJC3 (DnaJ heat shock protein family (Hsp40) member C3)
- PGM3 (phosphoglucomutase 3)
- FNBP4 (formin binding protein 4)
- NFKBIB (NFKB inhibitor beta)
- GLCCI1 (glucocorticoid induced 1)
- PCYT1B (phosphate cytidylyltransferase 1B, choline)
- EPB41 (erythrocyte membrane protein band 4.1)
- PRCC (proline rich mitotic checkpoint control factor)
- SLC1A4 (solute carrier family 1 member 4)
- PDIA6 (protein disulfide isomerase family A member 6)
- LMAN1 (lectin, mannose binding 1)
- PALS1 (protein associated with LIN7 1, MAGUK p55 family member)
- YJU2 (YJU2 splicing factor homolog)
- HCCS (holocytochrome c synthase)
- CDC26 (cell division cycle 26)
- MEF2D (myocyte enhancer factor 2D)
- TBCEL (tubulin folding cofactor E like)
- TSSC4 (tumor suppressing subtransferable candidate 4)
- CYP51A1 (cytochrome P450 family 51 subfamily A member 1)
- SUPT4H1 (SPT4 homolog, DSIF elongation factor subunit)
- CDKN2C (cyclin dependent kinase inhibitor 2C)
- DAP (death associated protein)
- HYOU1 (hypoxia up-regulated 1)
- PRKD2 (protein kinase D2)
- IGHD (immunoglobulin heavy constant delta)
- RFC1 (replication factor C subunit 1)
- ACP2 (acid phosphatase 2, lysosomal)
- JCHAIN (joining chain of multimeric IgA and IgM)
- MAZ (MYC associated zinc finger protein)
- HSPA5 (heat shock protein family A (Hsp70) member 5)
- PLCH1 (phospholipase C eta 1)
- POTEJ (POTE ankyrin domain family member J)
- MTDH (metadherin)
- SYVN1 (synoviolin 1)
- CASP6 (caspase 6)
- EDEM3 (ER degradation enhancing alpha-mannosidase like protein 3)
- CFAP20 (cilia and flagella associated protein 20)
- DDAH2 (DDAH family member 2, ADMA-independent)
- BHLHA15 (basic helix-loop-helix family member a15)
- MED17 (mediator complex subunit 17)
- WDR3 (WD repeat domain 3)
- MRPL52 (mitochondrial ribosomal protein L52)
- NISCH (nischarin)
- CIC (capicua transcriptional repressor)
- OTULIN (OTU deubiquitinase with linear linkage specificity)
- UFC1 (ubiquitin-fold modifier conjugating enzyme 1)
- NUB1 (negative regulator of ubiquitin like proteins 1)
- LOC442389
- FKBP11 (FKBP prolyl isomerase 11)
- SSR3 (signal sequence receptor subunit 3)
- PMVK (phosphomevalonate kinase)
- PARN (poly(A)-specific ribonuclease)
- CRYBG3 (crystallin beta-gamma domain containing 3)
- NCOR1 (nuclear receptor corepressor 1)
- PVOP2 (Pelvic organ prolapse, susceptibility to, 2)
- CD38 (CD38 molecule)
- TMED5 (transmembrane p24 trafficking protein 5)
- CASP3 (caspase 3)
- HSPA12A (heat shock protein family A (Hsp70) member 12A)
- TAF4 (TATA-box binding protein associated factor 4)
- DNTTIP1 (deoxynucleotidyltransferase terminal interacting protein 1)
- AGK (acylglycerol kinase)
- HSP90B1 (heat shock protein 90 beta family member 1)
- GATAD1 (GATA zinc finger domain containing 1)
- AHDC1 (AT-hook DNA binding motif containing 1)
- SSR1 (signal sequence receptor subunit 1)
- INPP4A (inositol polyphosphate-4-phosphatase type I A)
- UBA5 (ubiquitin like modifier activating enzyme 5)
- PTPRF (protein tyrosine phosphatase receptor type F)
- APOE (apolipoprotein E)
- SND1 (staphylococcal nuclease and tudor domain containing 1)
- SPCS2 (signal peptidase complex subunit 2)
- ARHGEF2 (Rho/Rac guanine nucleotide exchange factor 2)
- MUC3A (mucin 3A, cell surface associated)
- LGALS8 (galectin 8)

Lower abundance (98):
ABCD3, ACTA1, ARMC10, AVL9, BAIAP2, BCKDHB, BCKDK, BDH1, BRD1, CETN2, CHEK1, COMT, CPT2, CSNK1D, CTNNA1, DBR1, DDX41, DDX50, DEK, DHCR7, DIMT1, DNAJC19, DYNLL1, ECHS1, EML2,
ERH, ETFA, EXOC1, GDE1, GOLGA5, GTF3C4, HARS2, HMG20A, IDH2, IRF2BPL, ISCA2, ISY1, ITPR3, KIF20A, KPNA6, KRT77, MAP7D1, MAPK1, MPHOSPH6, MTMR1, MTR, MTX2, NCBP1, NDUFA1, NLE1,
NOA1, NOL9, NSMCE4A, NUMB, NUP205, NXF1, OGFOD1, OPA1, PKP4, PNMA1, POLA1, POLR1A, PPCS, PPIG, PPIL1, PPME1, PROCR, PRP4K, PTPN2, RAB5C, RAC1, RALA, RALYL, RAP2B, RBMX2,
RDH14, RHOT1, RNA5SP422, SAMM50, SASH3, SCUBE1, SERPINA10, SHOC2, SLC16A2, SMC5, STX10, SYPL1, TCAF1, TFB1M, THEM4, TJP2, TRAFD1, TRIM56, USP24, ZC2HC1A, ZMAT2, ZNF318, ZNF787

Gene list: MOLP-8
cell line derived from Plasma Cell Myeloma Tumour (Cell Model Passports, SIDM00434)
Link: https://cellmodelpassports.sanger.ac.uk/passports/SIDM00434
